Regulator (lncRNA or gene): BORG
Species: Homo sapiens
Database: LncTarD

Targets, other relation (1):
- RPA1 (replication protein A1): Triple-negative breast cancer, interact with protein, NF-kB signaling pathway(+);chemoresistance(+); PMID 30467380
